OPTIC ATROPHY WITH OR WITHOUT DEAFNESS, OPHTHALMOPLEGIA, MYOPATHY, ATAXIA, AND NEUROPATHY
Homo sapiens, DisGeNET, all sources

UMLS: C3276549
Class: Disease or Syndrome

Score 0.3 or more (1):
OPA1

Score below 0.1, mostly text-mined (13):
OPA3, ACO2, BNIP3, TIMM8A, FMO3, FXN, HLA-DRB1, PLXNA2, SPG7, MFN2, KIF1B, DNM1L, OPA8
